negative regulation of wound healing
Sus scrofa, Gene Ontology annotations

Any process that decreases the rate, frequency, or extent of the series of events that restore integrity to a damaged tissue, following an injury.

Identifier: GO:0061045
Parent terms: is a negative regulation of response to external stimulus; is a regulation of wound healing; is a negative regulation of response to wounding
Regulates: negatively regulates wound healing
Child terms with annotated genes: negative regulation of blood coagulation (26); negative regulation of skeletal muscle tissue regeneration (2); negative regulation of vascular wound healing (3); negative regulation of wound healing, spreading of epidermal cells (2)
Aspect: biological process
Evidence codes: IEA electronic annotation

Genes annotated directly: involved in, IEA (5):
ALOX5 CRK EPPK1 CD109 MMRN1

Further genes annotated to more specific terms (31):
- ABHD17A (abhydrolase domain containing 17A, depalmitoylase)
- ADAMTS18 (ADAM metallopeptidase with thrombospondin type 1 motif 18)
- ADTRP (androgen dependent TFPI regulating protein)
- ALOX12 (arachidonate 12-lipoxygenase, 12S type)
- APOE (apolipoprotein E)
- APOH (apolipoprotein H)
- C1QTNF1 (C1q and TNF related 1)
- CD9 (CD9 molecule)
- CPB2 (carboxypeptidase B2)
- F11 (coagulation factor XI)
- F12 (coagulation factor XII)
- F2 (coagulation factor II, thrombin)
- FGA (fibrinogen alpha chain)
- FGG (fibrinogen gamma chain)
- FIGNL2
- KLKB1 (kallikrein B1)
- KNG1 (kininogen 1)
- MYOZ1 (myozenin 1)
- PDGFB (platelet derived growth factor subunit B)
- PDGFRA (platelet derived growth factor receptor alpha)
- PHLDB2 (pleckstrin homology like domain family B member 2)
- PLAU (plasminogen activator, urokinase)
- PLG (plasminogen)
- PROC (protein C, inactivator of coagulation factors Va and VIIIa)
- SERPINE1 (serpin family E member 1)
- SERPINE2 (serpin family E member 2)
- SH2B3 (SH2B adaptor protein 3)
- THBD (thrombomodulin)
- TMX1 (thioredoxin related transmembrane protein 1)
- TNF (tumor necrosis factor)
- VTN (vitronectin)
